infantile hypertrophic pyloric stenosis
Homo sapiens, Harmonizome dataset GAD Gene-Disease Associations

This condition is caused by diffuse hypertrophy and hyperplasia of the smooth muscle of the antrum of the stomach and pylorus. It usually occurs in infants aged 2-8 weeks. The pyloric muscle hypertrophy results in narrowing of the pyloric canal, which can then become easily obstructed. Genetic studies have identified susceptibility loci for infantile hypertrophic pyloric stenosis (IHPS) and molecular studies have concluded that smooth muscle cells are not properly innervated in this condition. (Experimental Factor Ontology, EFO_0004707)

Set type: disease
Association: gene-disease associations curated from genetic association studies
Measurement: genetic association by data aggregation from genome-wide association and other genetic association studies

Genes (3):
TRPC1, TRPC5, TRPC6
